Organism: Sus scrofa
Source: Gene Ontology annotations
Aspect: cellular component
Evidence codes: IEA electronic annotation; ISS sequence or structural similarity

Genes annotated directly (6):
- CNGA2 (cyclic nucleotide gated channel subunit alpha 2): located in, IEA
- GPR161 (G protein-coupled receptor 161): is active in, IEA
- SMO (smoothened, frizzled class receptor): is active in, IEA | located in, IEA
- GRK2 (G protein-coupled receptor kinase 2): is active in, IEA
- CNGA4 (cyclic nucleotide gated channel subunit alpha 4): located in, IEA
- MC4R (melanocortin 4 receptor): is active in, ISS; IEA

GO term: non-motile cilium membrane
The portion of the plasma membrane surrounding a non-motile cilium.
Identifier: GO:0098804
Parent terms: is a ciliary membrane; part of non-motile cilium
